Organism: Rattus norvegicus
Source: Alliance of Genome Resources disease annotations
Evidence codes: IEA electronic annotation

Associated genes (1):
- Best1 (bestrophin 1): implicated via orthology, IEA based on BEST1 (Hsa)

Disease: autosomal dominant vitreoretinochoroidopathy
A hereditary retinal dystrophy characterized by abnormal chorioretinal hypopigmentation and hyperpigmentation typically lying between the vortex veins and the ora serrata for 360 degrees and other ocular developmental anomalies that has material basis in heterozygous mutation in the BEST1 gene on chromosome 11q12.3.
Identifier: DOID:0111569
Synonyms: ADVIRC; Vitreoretinochoroidopathy; Vitreoretinochoroidopathy, Autosomal Dominant, With Nanophthalmos; Vitreoretinochoroidopathy dominant; vitreoretinochoroidopathy with microcornea, glaucoma, and cataract; VRCP
Parent terms: is a autosomal dominant disease; is a choroid disease; is a hereditary retinal dystrophy
